Organism: Homo sapiens
Source: miEAA, GO Annotations indirect mature

microRNAs (13):
hsa-miR-548f-3p, hsa-miR-942-5p, hsa-miR-615-3p, hsa-miR-106b-5p, hsa-miR-548ar-3p, hsa-miR-3191-5p, hsa-miR-548a-3p, hsa-miR-26b-3p, hsa-miR-548az-3p, hsa-miR-548e-3p, hsa-miR-5582-3p, hsa-miR-1-3p, hsa-miR-33a-3p

microRNA set: positive regulation of cap-independent translational initiation (GO:1903679)
